Organism: Rattus norvegicus
Source: Gene Ontology annotations
Aspect: molecular function
Evidence codes: IEA electronic annotation; ISO sequence orthology

Genes annotated directly (1):
- Dtd2: enables, IEA; ISO

GO term: Ala-tRNA(Thr) deacylase activity
Catalysis of the reaction: L-alanyl-tRNA(Thr) + H2O = tRNA(Thr) + L-alanine + H+.
Identifier: GO:0106105
Synonyms: L-alanyl-tRNA(Thr) deacylase
Parent terms: is a aminoacyl-tRNA deacylase activity
